# KMT2B (lysine methyltransferase 2B)

Organism: Homo sapiens
Source: ChEA3 tissue library, cervix
Content: genes co-expressed with the factor in samples of this tissue

Co-expressed genes (300):
DGKZ, EPS8L2, DOT1L, NBEAL2, PTPN23, TNK2, FBRSL1, EVPL, CSK, FBRS, LLGL2, PRRC2A, ZC3H3, BICRA, FAAH, ZBTB7B, ARHGAP45, BAG6, PAK4, RNF44, ARHGAP33, SAMD4B, RHBDF2, TMEM259, MAP1S,
SIN3B, REXO1, MAP3K10, PRR12, MAP2K7, SCAF1, FHIP2B, ZNF282, HDAC7, CSNK1G2, AGAP3, ZMIZ2, SBNO2, PWWP2B, SETD1B, DVL3, NLRC5, RAI1, EEIG1, OGFR, MINK1, MBD6, CENPT, ENGASE, TJAP1,
MED25, TMEM132A, C1orf159, DNM2, PHRF1, LRCH4, ARHGAP4, DYRK1B, ASPG, TMEM79, CC2D1A, SCAMP2, PIP5K1C, MAD1L1, HPCAL1, SIPA1, LSR, CRTC2, JUP, ARRDC2, ARHGEF11, MAU2, BTBD2, PLEKHN1, BRPF3,
SACK1H, LTBP4, GAK, GZMM, HGS, INPP5E, RHBDF1, PNPLA2, PLXNB1, ALS2CL, DMPK, RAVER1, LIME1, RALGDS, SETD1A, MICALL2, FAM53B, ZYX, RNPEPL1, RAB11B, PLXNB3, GNA11, ARHGEF10L, PTBP1, SPPL2B,
DCAF15, NCOR2, KLC2, ZNF592, PFKL, ARHGAP23, TAOK2, MAPK8IP3, FLYWCH1, CAPN15, AMH, TYK2, HCFC1, UNC93B1, ARHGAP27, MAML1, VPS37C, DAZAP1, CAMSAP3, CCDC120, STRN4, PPP1R12C, STARD3, ARRDC1, CORO7,
R3HDM4, SYVN1, RP11-460E7.8, RGL2, FOXN1, TCF3P1, DPP7, ARAP1, UCKL1, GMEB2, SLC8B1, PLXNB2, PRR14, GRK2, SNRNP70, UBE2O, CIC, PIAS4, DHX37, LENG8, TET3, DEAF1, FAM193B, NCLN, BCL9L,
SF3A2, ARHGEF1, SYNGR2, SCAP, CDR2L, VAC14, DENND4B, LMTK3, ZNF598, ZNF865, SYMPK, SSBP4, ERBB2, KDM4B, MGRN1, MEF2D, CYBA, AKAP8L, GRIN2D, MED15, MLLT6, MKNK2, ZNF628, CLASRP, RFX1,
TRADD, UPF1, ANO8, MOB2, PITPNM1, MTA1, TNRC18, IGHV1OR15-4, RP11-361C13.1, SAP25, TAP2, USP20, STXBP2, SEMA4B, JUND, MTSS2, POLR2A, RP4-583P15.15, ZDHHC8, LFNG, GIT1, CAPN11, ULK1, ABTB1, SLC12A4,
AXIN1, HSPB1, RARA, CLCN7, ADAMTSL5, GALNS, PKP3, ZNF219, ZFYVE28, NR1H2, SRCAP, CLDN3, PDLIM7, ZNF787, ARHGDIA, PRKD2, STX1A, RAB40C, TNK1, ATN1, ABCD1, ABTB2, ALPK3, ARID1A, WHRN,
SEPTIN9, ATXN2L, REPIN1, KCTD15, PPP6R1, SLC38A10, CLUH, CDC42EP1, KLF16, DUSP7, DDR1, XAB2, CYP2W1, ATP13A1, TSC22D4, NIBAN2, INO80E, GRB7, SLC16A8, GIGYF1, RP11-1223D19.6, PRICKLE3, CREBBP, SPINDOC, BAZ2A,
NHSL3, SMG5, CTSD, EGFL7, CEP170B, FOXP3, SIRT6, PRMT2IP, CORO1B, RNH1, CNOT12, GTPBP1, AP2A2, DVL1, MGAT4B, PTOV1, RP11-1223D19.5, PARP10, SLC26A11, POLD1, RIN1, SLC75A1, DHX30, ZBTB7A, EPB41L1,
LEMD2, UBALD1, PNPLA7, CHMP1A, RHOT2, ITPR3, ATG4D, TAF1C, TBC1D25, MBOAT7, PPP1R13L, USF2, UNC13D, SH3GL1, LYPD2, IGHV3-20, TLX2, PML, KDM6B, SUPT5H, PITX1, SCRIB, QSOX1, ANKRD52, UNK
